GO term: apoptotic nuclear changes
Species: Mus musculus
Database: Gene Ontology annotations
Description: Alterations undergone by nuclei at the molecular and morphological level as part of the execution phase of apoptosis.
Identifier: GO:0030262
Parent terms: is a cellular component disassembly involved in execution phase of apoptosis
Child terms with annotated genes: apoptotic DNA fragmentation (13); apoptotic chromosome condensation (6); nuclear fragmentation involved in apoptotic nuclear change (1)
Aspect: biological process
Evidence codes: IDA direct assay; IEA electronic annotation; IMP mutant phenotype; ISO sequence orthology; ISS sequence or structural similarity

Genes annotated directly (8):
- Acvr1c (activin A receptor, type IC): involved in, IEA; ISO
- Blcap (bladder cancer associated protein): involved in, IEA; ISO
- Cd24a (CD24a antigen): acts upstream of or within, IDA (occurs in T cell) PMID:14707049
- Cdk5rap3 (CDK5 regulatory subunit associated protein 3): involved in, ISS; IEA; ISO
- Col6a1 (collagen, type VI, alpha 1): acts upstream of or within, IMP PMID:14625552
- Dedd2 (death effector domain-containing DNA binding protein 2): involved in, IEA; ISO
- Hnf1a (HNF1 homeobox A): involved in, ISO; IEA
- Sharpin (SHANK-associated RH domain interacting protein): acts upstream of or within, IMP (occurs in keratinocyte; occurs in esophagus) PMID:7792947; IMP (occurs in keratinocyte; occurs in epidermis) PMID:7792947; IMP (occurs in keratinocyte; occurs in stomach proventricular region) PMID:7792947

Further genes annotated to more specific terms (18):
Dffa Nme1 Acin1 Ern2 Dnase1l3 Dnase2a Kdm4a Blvra Dffb Top2a Endog Dnase2b Foxl2 Cck Exog Dicer1 Vps54 Gper1
